Organism: Homo sapiens
Source: miEAA, miRWalk GO mature

microRNAs (60):
hsa-let-7b-5p hsa-let-7e-5p hsa-let-7i-5p hsa-miR-1-3p hsa-miR-122-5p hsa-miR-1229-3p hsa-miR-124-3p hsa-miR-125b-5p hsa-miR-126-3p hsa-miR-135a-5p hsa-miR-145-5p hsa-miR-146a-5p hsa-miR-148a-3p hsa-miR-152-3p hsa-miR-155-5p hsa-miR-15b-5p hsa-miR-16-5p hsa-miR-181a-5p hsa-miR-194-5p hsa-miR-195-5p hsa-miR-199a-3p hsa-miR-19a-3p hsa-miR-19b-3p hsa-miR-203a-3p hsa-miR-20a-5p
hsa-miR-20b-5p hsa-miR-21-5p hsa-miR-210-3p hsa-miR-217-5p hsa-miR-222-3p hsa-miR-223-3p hsa-miR-23b-3p hsa-miR-26b-5p hsa-miR-28-5p hsa-miR-30a-5p hsa-miR-30b-5p hsa-miR-30c-5p hsa-miR-320a-3p hsa-miR-320b hsa-miR-324-3p hsa-miR-335-5p hsa-miR-337-3p hsa-miR-33a-5p hsa-miR-34a-5p hsa-miR-362-3p hsa-miR-374b-5p hsa-miR-375-3p hsa-miR-423-3p hsa-miR-483-5p hsa-miR-484
hsa-miR-615-3p hsa-miR-7-5p hsa-miR-766-3p hsa-miR-769-5p hsa-miR-92a-3p hsa-miR-92b-3p hsa-miR-93-3p hsa-miR-93-5p hsa-miR-96-5p hsa-miR-98-5p

microRNA set: GO0060397 jak stat cascade involved in growth hormone signaling pathway
